Gene list: PMC5664350 F3
Species: Homo sapiens
Database: Enrichr library PFOCR Pathways 2023
Study: PMC5664350
Set type: genes read from a pathway figure of a published paper
Resource: https://pfocr.wikipathways.org/

Genes (11):
- CD14 (CD14 molecule)
- IRAK1 (interleukin 1 receptor associated kinase 1)
- IRAK2 (interleukin 1 receptor associated kinase 2)
- IRAK4 (interleukin 1 receptor associated kinase 4)
- IRF3 (interferon regulatory factor 3)
- MYD88 (MYD88 innate immune signal transduction adaptor)
- TBK1 (TANK binding kinase 1)
- TIRAP (TIR domain containing adaptor protein)
- TLR4 (toll like receptor 4)
- TRAF3 (TNF receptor associated factor 3)
- TRAF6 (TNF receptor associated factor 6)
